increased interleukin-23 secretion
Mus musculus, Mouse Genome Informatics, Mammalian Phenotype annotations of single-gene genotypes

increase in the production or release of a heterodimeric cytokine that plays a role in innate and adaptive immune responses; it is produced by dendritic cells, macrophages and a variety of other immune cells

Identifier: MP:0008690
Synonyms: increased IL-23 secretion; increased IL23 secretion
Parent terms: is a abnormal interleukin-23 secretion

Genes whose perturbation gives this phenotype (2):
- Ackr4 (atypical chemokine receptor 4): Ackr4<tm1.1Rjbn>/Ackr4<tm1.1Rjbn> PMID:20562329
- Aire (autoimmune regulator): Aire<tm1Ptsn>/Aire<tm1Ptsn> PMID:21182094
